Organism: Mus musculus
Source: Gene Ontology annotations
Aspect: biological process
Evidence codes: IBA biological aspect of ancestor; IEA electronic annotation; ISO sequence orthology; ISS sequence or structural similarity

Genes annotated directly (5):
- Osgep (O-sialoglycoprotein endopeptidase): involved in, IEA; ISS; ISO
- Tprkb (Tp53rk binding protein): involved in, ISS; IBA; IEA; ISO
- Yrdc (yrdC domain containing (E.coli)): involved in, ISS; IBA; IEA; ISO
- Gon7 (GON7 subunit of KEOPS complex): involved in, ISS; IEA; ISO
- Osgepl1 (O-sialoglycoprotein endopeptidase-like 1): involved in, IEA; ISS; ISO

GO term: tRNA threonylcarbamoyladenosine modification
The attachment of a carbonyl group and a threonine to the amino group of the adenine residue immediately 3' of the anticodon, in tRNAs that decode ANN codons (where N is any base).
Identifier: GO:0002949
Synonyms: t6A biosynthesis; t6A biosynthetic process; t6A tRNA modification; threonylcarbamoyladenosine anabolism; threonylcarbamoyladenosine biosynthesis; threonylcarbamoyladenosine biosynthetic process
Parent terms: is a tRNA modification
